Organism: Homo sapiens
Source: Human Phenotype Ontology gene annotations

Genes with this phenotype in their diseases (14):
- HSD3B2 (hydroxy-delta-5-steroid dehydrogenase, 3 beta- and steroid delta-isomerase 2): Congenital adrenal hyperplasia due to 3-beta-hydroxysteroid dehydrogenase deficiency (ORPHA:90791, occasional)
- SHPK (sedoheptulokinase): Isolated sedoheptulokinase deficiency (ORPHA:440713, obligate)
- COG7 (component of oligomeric golgi complex 7): COG7-congenital disorder of glycosylation (OMIM:608779, 2/2)
- RNF168 (ring finger protein 168): RIDDLE syndrome (ORPHA:420741, occasional)
- GALK1 (galactokinase 1): Galactokinase deficiency (ORPHA:79237, very rare)
- RYR1 (ryanodine receptor 1): Autosomal dominant centronuclear myopathy (ORPHA:169189, occasional)
- MYF6 (myogenic factor 6): Autosomal dominant centronuclear myopathy (ORPHA:169189, occasional)
- MTMR14 (myotubularin related protein 14): Autosomal dominant centronuclear myopathy (ORPHA:169189, occasional)
- SLC27A4 (solute carrier family 27 member 4): ichthyosis prematurity syndrome (OMIM:608649, 17/17)
- ALDH7A1 (aldehyde dehydrogenase 7 family member A1): Pyridoxine-dependent-developmental and epileptic encephalopathy (ORPHA:3006, occasional)
- BIN1 (bridging integrator 1): Autosomal dominant centronuclear myopathy (ORPHA:169189, occasional)
- YWHAZ (tyrosine 3-monooxygenase/tryptophan 5-monooxygenase activation protein zeta): Popov-Chang syndrome (OMIM:618428, 2/2)
- DNM2 (dynamin 2): Autosomal dominant centronuclear myopathy (ORPHA:169189, occasional)
- PLPBP (pyridoxal phosphate binding protein): Pyridoxine-dependent-developmental and epileptic encephalopathy (ORPHA:3006, occasional)

Phenotype: Neonatal asphyxia
Respiratory failure in the newborn.
Identifier: HP:0012768
Synonyms: Asphyxia neonatorum
Parent terms: is a Neonatal respiratory distress
